Organism: Homo sapiens
Source: Harmonizome dataset GDSC Cell Line Gene Expression Profiles
Set type: cell line
Association: gene-cell line associations by differential expression of gene across cell lines
Measurement: gene expression by microarray

High expression (139):
- TXK (TXK tyrosine kinase)
- KCNJ8 (potassium inwardly rectifying channel subfamily J member 8)
- TBC1D19 (TBC1 domain family member 19)
- OR12D3 (olfactory receptor family 12 subfamily D member 3)
- GLS (glutaminase)
- CNGA1 (cyclic nucleotide gated channel subunit alpha 1)
- PTPRJ (protein tyrosine phosphatase receptor type J)
- ADAMTS5 (ADAM metallopeptidase with thrombospondin type 1 motif 5)
- TOM1L1 (target of myb1 like 1 membrane trafficking protein)
- ABCB1 (ATP binding cassette subfamily B member 1)
- AP4E1 (adaptor related protein complex 4 subunit epsilon 1)
- LACTB2 (lactamase beta 2)
- PHLPP2 (PH domain and leucine rich repeat protein phosphatase 2)
- BMP5 (bone morphogenetic protein 5)
- CPA4 (carboxypeptidase A4)
- FGD6 (FYVE, RhoGEF and PH domain containing 6)
- MAP1LC3C (microtubule associated protein 1 light chain 3 gamma)
- CD1D (CD1d molecule)
- KITLG (KIT ligand)
- CLEC4M (C-type lectin domain family 4 member M)
- AVPR2 (arginine vasopressin receptor 2)
- CXCL6 (C-X-C motif chemokine ligand 6)
- PRAMEF5 (PRAME family member 5)
- CA3 (carbonic anhydrase 3)
- LCE2B (late cornified envelope 2B)
- PRRG1 (proline rich and Gla domain 1)
- IFT56 (intraflagellar transport 56)
- ABCC9 (ATP binding cassette subfamily C member 9)
- TRAM1 (translocation associated membrane protein 1)
- SEC22A (SEC22 homolog A, vesicle trafficking protein)
- KIFAP3 (kinesin associated protein 3)
- ZNF41 (zinc finger protein 41)
- PCDHGB5 (protocadherin gamma subfamily B, 5)
- PLA1A (phospholipase A1 member A)
- CER1 (cerberus 1, DAN family BMP antagonist)
- ARL1 (ARF like GTPase 1)
- WDR5B (WD repeat domain 5B)
- TSPO2 (translocator protein 2)
- CYP2C8 (cytochrome P450 family 2 subfamily C member 8)
- ITM2B (integral membrane protein 2B)
- GPC5 (glypican 5)
- KIAA0232 (KIAA0232)
- BICC1 (BicC family RNA binding protein 1)
- POGLUT2 (protein O-glucosyltransferase 2)
- PRKCA (protein kinase C alpha)
- MSR1 (macrophage scavenger receptor 1)
- SULT1C2 (sulfotransferase family 1C member 2)
- COLEC10 (collectin subfamily member 10)
- TMEM33 (transmembrane protein 33)
- CCDC121 (coiled-coil domain containing 121)
- C4BPA (complement component 4 binding protein alpha)
- KLRA1P (killer cell lectin like receptor A1, pseudogene)
- SBSPON (somatomedin B and thrombospondin type 1 domain containing)
- CCDC28A (coiled-coil domain containing 28A)
- MPZL1 (myelin protein zero like 1)
- CAPN7 (calpain 7)
- NUDT13 (nudix hydrolase 13)
- ZDHHC17 (zDHHC palmitoyltransferase 17)
- MOSPD1 (motile sperm domain containing 1)
- GBX2 (gastrulation brain homeobox 2)
- TPK1 (thiamin pyrophosphokinase 1)
- HAVCR1 (hepatitis A virus cellular receptor 1)
- ECE2 (endothelin converting enzyme 2)
- TRIM37 (tripartite motif containing 37)
- NTN3 (netrin 3)
- MYO1E (myosin IE)
- CAPZA2 (capping actin protein of muscle Z-line subunit alpha 2)
- ARL2BP (ARF like GTPase 2 binding protein)
- CASP10 (caspase 10)
- FXYD7 (FXYD domain containing ion transport regulator 7)
- ZNF460 (zinc finger protein 460)
- GNRHR (gonadotropin releasing hormone receptor)
- SCN11A (sodium voltage-gated channel alpha subunit 11)
- ITFG1 (integrin alpha FG-GAP repeat containing 1)
- KCNJ16 (potassium inwardly rectifying channel subfamily J member 16)
- AMZ2 (archaelysin family metallopeptidase 2)
- NEK7 (NIMA related kinase 7)
- TMEM143 (transmembrane protein 143)
- PITX3 (paired like homeodomain 3)
- GLRB (glycine receptor beta)
- TGM3 (transglutaminase 3)
- NME5 (NME/NM23 family member 5)
- ADGRG2 (adhesion G protein-coupled receptor G2)
- CYP21A2 (cytochrome P450 family 21 subfamily A member 2)
- PRKAR1A (protein kinase cAMP-dependent type I regulatory subunit alpha)
- CLTC (clathrin heavy chain)
- CHRM2 (cholinergic receptor muscarinic 2)
- PHKB (phosphorylase kinase regulatory subunit beta)
- PDZK1IP1 (PDZK1 interacting protein 1)
- EDDM3B (epididymal protein 3B)
- ANXA2P3 (annexin A2 pseudogene 3)
- PCGF3 (polycomb group ring finger 3)
- UBE2H (ubiquitin conjugating enzyme E2 H)
- DRAM1 (DNA damage regulated autophagy modulator 1)
- MET (MET proto-oncogene, receptor tyrosine kinase)
- MAN2B2 (mannosidase alpha class 2B member 2)
- PAQR5 (progestin and adipoQ receptor family member 5)
- ZFHX4 (zinc finger homeobox 4)
- ADM2 (adrenomedullin 2)
- SKIC3 (SKI3 subunit of superkiller complex)
- LIG4 (DNA ligase 4)
- PARP4 (poly(ADP-ribose) polymerase family member 4)
- HRH4 (histamine receptor H4)
- PSORS1C2 (psoriasis susceptibility 1 candidate 2)
- RNF141 (ring finger protein 141)
- ANXA7 (annexin A7)
- PKD2 (polycystin 2, transient receptor potential cation channel)
- KCNE5 (potassium voltage-gated channel subfamily E regulatory subunit 5)
- NCK1 (NCK adaptor protein 1)
- TERF1 (telomeric repeat binding factor 1)
- ADGRG6 (adhesion G protein-coupled receptor G6)
- UXS1 (UDP-glucuronate decarboxylase 1)
- UGT1A6 (UDP glucuronosyltransferase family 1 member A6)
- MPPE1 (metallophosphoesterase 1)
- NHERF2 (NHERF family PDZ scaffold protein 2)
- SC5D (sterol-C5-desaturase)
- HTR1E (5-hydroxytryptamine receptor 1E)
- NR1H4 (nuclear receptor subfamily 1 group H member 4)
- ITGB8 (integrin subunit beta 8)
- EXOC4 (exocyst complex component 4)
- CLSTN2 (calsyntenin 2)
- CEP41 (centrosomal protein 41)
- SOCS3 (suppressor of cytokine signaling 3)
- AGGF1 (angiogenic factor with G-patch and FHA domains 1)
- SOAT1 (sterol O-acyltransferase 1)
- NPY5R (neuropeptide Y receptor Y5)
- WNT2 (Wnt family member 2)
- BAG2 (BAG cochaperone 2)
- CAPN11 (calpain 11)
- KEL (Kell metallo-endopeptidase (Kell blood group))
- GUF1 (GTP binding elongation factor GUF1)
- REG3A (regenerating family member 3 alpha)
- ANKRD10 (ankyrin repeat domain 10)
- GCC2 (GRIP and coiled-coil domain containing 2)
- DIO1 (iodothyronine deiodinase 1)
- LXN (latexin)
- SERPINA7 (serpin family A member 7)
- IDE (insulin degrading enzyme)
- BHMT2 (betaine--homocysteine S-methyltransferase 2)

Low expression (237):
AKR7A3, CELSR3, PPAN, GNL1, GTPBP6, SFI1, PACS2, UBOX5, ARMC6, FANCE, RBM15, SNRPD3, SNRPD1, ELK4, POLR1E, SART1, USF2, SNRPB, NTHL1, SCAMP4, CNOT3, MMACHC, ABCD1, ANGEL1, TBC1D13,
UBTD1, KRT6B, CYTH4, ABCA7, CCNB1IP1, DNMT1, SSBP3, RNF126, BCS1L, SLC16A10, RPS29, HIC2, ZSCAN5A, DCAF1, GNAO1, PKMYT1, NUDT1, MAP2K2, RTEL1, GMPPB, LY9, HMBS, MGAT5, RPLP2, KLHL28,
KLHL18, KLF1, FRS3, CDCA4, TCF20, RNASE2, ZNF197, IL17RA, ADRA1D, RPL18, CTDNEP1, PABPN1, SNW1, CELF2, CEP72, HAUS6, TTLL5, SIVA1, ANAPC2, XRCC6, PWP2, RPS15, H3C2, SLC26A6, NT5DC2,
PUS3, SREBF2, LZTR1, ROBO2, CTDP1, TRIM29, BRMS1, CYP2D6, PRKACA, RNPEPL1, VAMP2, MYH1, CEND1, SNRNP200, SBF1, RPL14, RPL5, DDX31, MINAR1, ATP5F1D, MTA1, UPF1, SMARCB1, ZPR1, ZBTB17,
TAF11, ZNF324, VRK1, CDC25A, KIF22, RABGGTB, P2RY4, SAC3D1, TOP3A, RPL28, ANP32B, TRMT2A, CENPM, NUP214, NOTCH1, NDE1, NCAPD3, PEX6, ECSIT, MAPK3, GPATCH1, PAQR4, DAZAP1, SH3GL1, POLR2E,
KAT8, TRIM27, MYF5, RAB3A, DTNB, PRKCSH, MTF2, FEN1, GMEB2, MKNK2, GMPS, SEMA3G, SYT17, REXO4, ASB6, NOP56, HK2, NAG18, PANK2, FAU, RALA, YLPM1, TOMM40, BRD1, PON1,
SNRPA, DHX30, HNRNPA3P1, RAD9A, LIN37, E4F1, KDM4C, EDA, RPS10, FANCG, TAC1, KCTD15, RPS7, YJU2, BRD2, ACYP1, CD80, DYM, IPPK, AUTS2, DSCAM, ARHGAP33, KCNMA1, RPS8, PMPCA,
NPFFR1, ASCL1, SNHG3, DHPS, TBL3, IGHD, CLPB, RPS6KB2, NXT1, SAMM50, RAD54L, HTRA2, UBIAD1, RAP1GAP, RPS4X, DMP1, PCK1, RPS16, MED16, ASCC2, HMGXB4, EFNB3, PITPNM1, ORC1, SLC43A1,
REPS1, SLC9A5, HYAL3, TUT1, VARS1, GSTCD, CRIP1, MRPS18B, FASTKD4, BTNL3, ODAM, PTDSS2, GK, GADD45GIP1, PTPN9, POLE, ADNP2, RECQL4, MUS81, DNAH17, RPL27, NEDD8, VASH2, POLR2A, FBXO5,
SSRP1, RPS21, ABHD17A, CCKAR, ENTPD5, ILF3, MED27, SF3B2, XRCC1, TOE1, CSNK2A1, SF3A1

Set: CAKI-1
